Transcription factor: MYB3R-4 (AT5G11510)
Species: Arabidopsis thaliana
Database: AGRIS AtRegNet

DAP-seq targets, PMID 27203113 (1732):
4CL1, AAC1, AAC2, AAE11, AAE2, ABCA5, ABCB1, ABCB6, ABCG13, ABCG21, ABCG23, ABCG32, ABCG37, ABCG42, ABF1, ABI3, ACD1, ACL, ACL5, ACO2, ACR3, ACR7, ADF3, ADF5, ADG1,
ADR1-L2, ADS1, ADT2, ADT5, AFR, AGD6, AGF1, AGL19, AGL49, AGL50, AGL53, AGL62, AGL66, AGL81, AGL82, AGL89, AGL97, AGL98, AGP1, AGP12, AGP15, AGP17, AGP18, AGP20, AGP4,
AHG2, AKR4C10, ALDH10A9, ALF5, ALMT6, AMT1;2, AOC1, APA1, APEM9, APK, APX5, APY2, ARF10, ARO1, ARP2, ARR4, ARV2, ASA1, ASL5, ASY2, AT1G01225, AT1G01320, AT1G01830, AT1G01880, AT1G02210,
AT1G02380, AT1G02460, AT1G02490, AT1G02660, AT1G02810, AT1G03210, AT1G03220, AT1G03230, AT1G03240, AT1G03660, AT1G03670, AT1G03710, AT1G04030, AT1G04380, AT1G04425, AT1G04480, AT1G04570, AT1G04680, AT1G04880, AT1G04890, AT1G04900, AT1G05040, AT1G05220, AT1G05240, AT1G05250,
AT1G05280, AT1G05575, AT1G05615, AT1G05660, AT1G05785, AT1G06148, AT1G06475, AT1G06480, AT1G06990, AT1G07020, AT1G07190, AT1G07476, AT1G07500, AT1G07680, AT1G07850, AT1G08160, AT1G08170, AT1G08210, AT1G09190, AT1G10020, AT1G10050, AT1G10090, AT1G10220, AT1G10980, AT1G11220,
AT1G11270, AT1G11360, AT1G11660, AT1G11690, AT1G12030, AT1G12080, AT1G12460, AT1G13130, AT1G13370, AT1G14260, AT1G14600, AT1G15150, AT1G15330, AT1G15680, AT1G16500, AT1G16630, AT1G17680, AT1G18550, AT1G19110, AT1G19170, AT1G19490, AT1G19830, AT1G19880, AT1G19900, AT1G19980,
AT1G20065, AT1G20170, AT1G20490, AT1G20540, AT1G20800, AT1G21140, AT1G21323, AT1G21370, AT1G21510, AT1G21525, AT1G21670, AT1G21680, AT1G21920, AT1G22420, AT1G22570, AT1G22720, AT1G22767, AT1G23710, AT1G23790, AT1G23970, AT1G24600, AT1G25240, AT1G25370, AT1G26270, AT1G26762,
AT1G26930, AT1G28570, AT1G29670, AT1G29715, AT1G29950, AT1G30050, AT1G30600, AT1G30690, AT1G30795, AT1G30860, AT1G31050, AT1G31100, AT1G31335, AT1G31460, AT1G31950, AT1G31990, AT1G32280, AT1G32410, AT1G32730, AT1G33760, AT1G33850, AT1G33930, AT1G34040, AT1G34044, AT1G34250,
AT1G34315, AT1G35270, AT1G35340, AT1G35420, AT1G35510, AT1G35630, AT1G42350, AT1G43245, AT1G43860, AT1G44414, AT1G47655, AT1G47790, AT1G48120, AT1G48190, AT1G49740, AT1G49840, AT1G49870, AT1G50450, AT1G51405, AT1G51790, AT1G51830, AT1G52050, AT1G52140, AT1G52810, AT1G52870,
AT1G53025, AT1G53600, AT1G53633, AT1G53640, AT1G53970, AT1G53980, AT1G54020, AT1G54420, AT1G54700, AT1G55220, AT1G55280, AT1G55360, AT1G55546, AT1G55550, AT1G56020, AT1G56120, AT1G56130, AT1G56605, AT1G57660, AT1G59660, AT1G59710, AT1G60070, AT1G60783, AT1G61050, AT1G61255,
AT1G61260, AT1G61760, AT1G62301, AT1G62333, AT1G62450, AT1G62780, AT1G62950, AT1G63100, AT1G63206, AT1G63295, AT1G63300, AT1G63600, AT1G63720, AT1G63855, AT1G64210, AT1G64470, AT1G64760, AT1G65070, AT1G65710, AT1G65940, AT1G66460, AT1G66710, AT1G66890, AT1G67035, AT1G67340,
AT1G67570, AT1G67590, AT1G68110, AT1G68270, AT1G68350, AT1G68400, AT1G68490, AT1G68526, AT1G68810, AT1G69190, AT1G69350, AT1G69526, AT1G69660, AT1G69790, AT1G69860, AT1G69980, AT1G69990, AT1G70020, AT1G70340, AT1G70518, AT1G70570, AT1G71680, AT1G71690, AT1G72180, AT1G72190,
AT1G72250, AT1G72410, AT1G73602, AT1G74770, AT1G74780, AT1G75000, AT1G75090, AT1G75490, AT1G75580, AT1G75590, AT1G75640, AT1G76220, AT1G76250, AT1G76370, AT1G76460, AT1G76610, AT1G76640, AT1G76700, AT1G76910, AT1G76911, AT1G76980, AT1G76994, AT1G77060, AT1G77145, AT1G77200,
AT1G77250, AT1G77530, AT1G77660, AT1G77932, AT1G78020, AT1G78040, AT1G78330, AT1G78476, AT1G78500, AT1G78520, AT1G78640, AT1G78720, AT1G78865, AT1G79720, AT1G80060, AT1G80280, AT1G80620, AT2G01008, AT2G01023, AT2G01920, AT2G02190, AT2G02440, AT2G02620, AT2G02700, AT2G02960,
AT2G05750, AT2G05790, AT2G05920, AT2G07811, AT2G07880, AT2G10950, AT2G11190, AT2G12461, AT2G13420, AT2G13900, AT2G14290, AT2G14378, AT2G14520, AT2G14846, AT2G14878, AT2G14980, AT2G15000, AT2G15360, AT2G16270, AT2G16580, AT2G16900, AT2G16990, AT2G17020, AT2G17760, AT2G17990,
AT2G18162, AT2G18490, AT2G19090, AT2G19790, AT2G20400, AT2G20562, AT2G20590, AT2G20790, AT2G21300, AT2G21980, AT2G22610, AT2G22900, AT2G23040, AT2G23093, AT2G23210, AT2G23270, AT2G23755, AT2G24130, AT2G24170, AT2G24240, AT2G24255, AT2G24545, AT2G24580, AT2G25150, AT2G25312,
AT2G25430, AT2G25910, AT2G26340, AT2G26380, AT2G26450, AT2G26720, AT2G27080, AT2G27460, AT2G27940, AT2G28080, AT2G28140, AT2G28330, AT2G28620, AT2G29880, AT2G30020, AT2G30150, AT2G30350, AT2G30830, AT2G30930, AT2G31460, AT2G32160, AT2G32520, AT2G32905, AT2G33140, AT2G33160,
AT2G33300, AT2G34190, AT2G34315, AT2G36410, AT2G36560, AT2G36690, AT2G37070, AT2G37310, AT2G37440, AT2G37660, AT2G37980, AT2G38070, AT2G38160, AT2G38465, AT2G39640, AT2G39980, AT2G40230, AT2G40765, AT2G41710, AT2G42110, AT2G42300, AT2G42700, AT2G42970, AT2G43110, AT2G43140,
AT2G43560, AT2G43580, AT2G43690, AT2G43740, AT2G43880, AT2G44600, AT2G44760, AT2G44820, AT2G44925, AT2G45040, AT2G45434, AT2G45780, AT2G46160, AT2G46192, AT2G46375, AT2G46670, AT2G46787, AT2G47120, AT2G47310, AT2G47360, AT2G47540, AT2G47550, AT2G47640, AT2G47740, AT3G01015,
AT3G01230, AT3G01260, AT3G01980, AT3G02120, AT3G02190, AT3G02242, AT3G02640, AT3G02650, AT3G02840, AT3G02890, AT3G03130, AT3G03341, AT3G03610, AT3G03620, AT3G03773, AT3G04140, AT3G04320, AT3G04360, AT3G04500, AT3G04715, AT3G04960, AT3G04990, AT3G05110, AT3G05152, AT3G05165,
AT3G05220, AT3G05260, AT3G05470, AT3G05620, AT3G06000, AT3G06410, AT3G06460, AT3G06630, AT3G06778, AT3G07230, AT3G07250, AT3G07320, AT3G07570, AT3G09060, AT3G10120, AT3G10350, AT3G10610, AT3G11130, AT3G11160, AT3G11460, AT3G11690, AT3G12870, AT3G12930, AT3G12981, AT3G14190,
AT3G14205, AT3G14250, AT3G14431, AT3G14580, AT3G14760, AT3G15110, AT3G15536, AT3G15548, AT3G15830, AT3G15890, AT3G15900, AT3G16280, AT3G16370, AT3G16600, AT3G16850, AT3G17250, AT3G17340, AT3G17430, AT3G19680, AT3G20380, AT3G20460, AT3G21620, AT3G21940, AT3G22410, AT3G22560,
AT3G23170, AT3G23600, AT3G24020, AT3G24850, AT3G25182, AT3G25280, AT3G25590, AT3G25600, AT3G25700, AT3G25810, AT3G25950, AT3G25990, AT3G26050, AT3G26115, AT3G26235, AT3G26530, AT3G27270, AT3G27360, AT3G27540, AT3G27970, AT3G28157, AT3G28160, AT3G28611, AT3G28640, AT3G28660,
AT3G29033, AT3G29195, AT3G29260, AT3G30170, AT3G30724, AT3G30790, AT3G31970, AT3G32389, AT3G32980, AT3G33055, AT3G33058, AT3G33555, AT3G42725, AT3G43110, AT3G44390, AT3G44450, AT3G44700, AT3G44710, AT3G44757, AT3G44805, AT3G44870, AT3G45070, AT3G45220, AT3G45230, AT3G45420,
AT3G45577, AT3G46280, AT3G46500, AT3G46668, AT3G46810, AT3G46870, AT3G47380, AT3G47550, AT3G47830, AT3G48240, AT3G48460, AT3G48650, AT3G48940, AT3G49142, AT3G49210, AT3G49630, AT3G49810, AT3G49832, AT3G49900, AT3G49930, AT3G49960, AT3G50337, AT3G50350, AT3G50390, AT3G50400,
AT3G50620, AT3G51210, AT3G51230, AT3G51280, AT3G51540, AT3G51710, AT3G51720, AT3G51930, AT3G52110, AT3G52460, AT3G52500, AT3G52700, AT3G52800, AT3G53070, AT3G53380, AT3G53730, AT3G53840, AT3G53950, AT3G54040, AT3G55020, AT3G55140, AT3G55430, AT3G55840, AT3G56370, AT3G56470,
AT3G56810, AT3G57320, AT3G57890, AT3G59430, AT3G59440, AT3G59540, AT3G59765, AT3G60320, AT3G60750, AT3G60897, AT3G61118, AT3G61160, AT3G61560, AT3G61660, AT3G61670, AT3G61690, AT3G62080, AT3G62180, AT3G62350, AT3G62380, AT3G62529, AT3G62710, AT3G63390, AT4G00300, AT4G00350,
AT4G00413, AT4G00955, AT4G01230, AT4G01245, AT4G01290, AT4G01340, AT4G01455, AT4G01460, AT4G01610, AT4G01865, AT4G01870, AT4G01960, AT4G02005, AT4G02010, AT4G02410, AT4G02715, AT4G02750, AT4G02760, AT4G02800, AT4G02850, AT4G03010, AT4G03115, AT4G03260, AT4G03370, AT4G03610,
AT4G04980, AT4G05220, AT4G05540, AT4G06700, AT4G07700, AT4G08028, AT4G08460, AT4G10000, AT4G10010, AT4G10370, AT4G10540, AT4G10650, AT4G10750, AT4G10845, AT4G11040, AT4G11350, AT4G11390, AT4G11400, AT4G11610, AT4G11950, AT4G12115, AT4G12140, AT4G12432, AT4G12680, AT4G12840,
AT4G12870, AT4G13180, AT4G13370, AT4G13470, AT4G13580, AT4G13600, AT4G13710, AT4G13790, AT4G13918, AT4G14300, AT4G14330, AT4G14600, AT4G15040, AT4G15140, AT4G15610, AT4G15740, AT4G15830, AT4G15980, AT4G16240, AT4G16490, AT4G16650, AT4G16748, AT4G16930, AT4G17000, AT4G17512,
AT4G17840, AT4G18060, AT4G18395, AT4G18422, AT4G18570, AT4G19150, AT4G19250, AT4G19380, AT4G19510, AT4G20230, AT4G20320, AT4G20730, AT4G20840, AT4G21323, AT4G21620, AT4G21903, AT4G22066, AT4G22120, AT4G22370, AT4G22730, AT4G23103, AT4G23500, AT4G23520, AT4G23610, AT4G24050,
AT4G24265, AT4G24320, AT4G25290, AT4G25980, AT4G26170, AT4G26380, AT4G26490, AT4G26820, AT4G26830, AT4G27700, AT4G28230, AT4G28840, AT4G29250, AT4G29780, AT4G29950, AT4G30130, AT4G30310, AT4G30330, AT4G30500, AT4G31570, AT4G32870, AT4G32924, AT4G33070, AT4G33160, AT4G33930,
AT4G34220, AT4G34450, AT4G34730, AT4G34770, AT4G35110, AT4G35130, AT4G35730, AT4G36230, AT4G36245, AT4G36370, AT4G36660, AT4G36791, AT4G37022, AT4G37210, AT4G37250, AT4G37440, AT4G37660, AT4G37690, AT4G37710, AT4G37880, AT4G37895, AT4G38080, AT4G38980, AT4G39670, AT4G39860,
AT5G01090, AT5G01210, AT5G01290, AT5G01320, AT5G01380, AT5G01420, AT5G01750, AT5G01910, AT5G02170, AT5G02340, AT5G02420, AT5G02460, AT5G02660, AT5G02690, AT5G02760, AT5G03100, AT5G03330, AT5G03590, AT5G03600, AT5G03660, AT5G03700, AT5G03858, AT5G03870, AT5G03880, AT5G03980,
AT5G04250, AT5G05280, AT5G05282, AT5G06060, AT5G06990, AT5G07152, AT5G07310, AT5G07572, AT5G08630, AT5G08650, AT5G09760, AT5G09795, AT5G09800, AT5G10310, AT5G10400, AT5G10560, AT5G10590, AT5G11600, AT5G11750, AT5G11970, AT5G13100, AT5G13250, AT5G13360, AT5G13370, AT5G13845,
AT5G14480, AT5G14560, AT5G14680, AT5G14730, AT5G14890, AT5G14900, AT5G15140, AT5G15510, AT5G15610, AT5G15680, AT5G16200, AT5G16250, AT5G16450, AT5G16590, AT5G16700, AT5G16990, AT5G17140, AT5G18260, AT5G18320, AT5G18550, AT5G19060, AT5G19090, AT5G19095, AT5G19120, AT5G19172,
AT5G19970, AT5G20790, AT5G20950, AT5G21030, AT5G21110, AT5G22180, AT5G22340, AT5G22870, AT5G23110, AT5G23170, AT5G23390, AT5G23400, AT5G23700, AT5G23830, AT5G24352, AT5G24570, AT5G24610, AT5G24650, AT5G25280, AT5G25300, AT5G25510, AT5G25590, AT5G25615, AT5G25757, AT5G25920,
AT5G25990, AT5G26600, AT5G27430, AT5G27440, AT5G27560, AT5G27700, AT5G27850, AT5G28280, AT5G28310, AT5G28673, AT5G35170, AT5G35460, AT5G35605, AT5G35660, AT5G35780, AT5G35914, AT5G36903, AT5G36980, AT5G37010, AT5G37017, AT5G37160, AT5G37250, AT5G37795, AT5G37940, AT5G37950,
AT5G38030, AT5G38130, AT5G38300, AT5G38490, AT5G38500, AT5G38550, AT5G38710, AT5G38840, AT5G39095, AT5G39200, AT5G39430, AT5G40320, AT5G40570, AT5G40750, AT5G41140, AT5G41420, AT5G41710, AT5G41860, AT5G42050, AT5G42200, AT5G42265, AT5G43180, AT5G43550, AT5G43570, AT5G44040,
AT5G44600, AT5G44680, AT5G45170, AT5G45276, AT5G45700, AT5G46500, AT5G46600, AT5G46900, AT5G46980, AT5G47250, AT5G47920, AT5G48310, AT5G48360, AT5G48460, AT5G48560, AT5G48605, AT5G48655, AT5G49138, AT5G49380, AT5G49690, AT5G50111, AT5G50360, AT5G51470, AT5G51510, AT5G52710,
AT5G52770, AT5G52780, AT5G53050, AT5G53110, AT5G53135, AT5G53205, AT5G53310, AT5G54000, AT5G54240, AT5G54569, AT5G55010, AT5G55180, AT5G55520, AT5G55670, AT5G55830, AT5G55840, AT5G56040, AT5G56120, AT5G56390, AT5G56960, AT5G57040, AT5G57210, AT5G57400, AT5G57700, AT5G57950,
AT5G58660, AT5G59130, AT5G59190, AT5G59230, AT5G59613, AT5G59700, AT5G59740, AT5G59790, AT5G59930, AT5G59970, AT5G60530, AT5G60680, AT5G60760, AT5G61190, AT5G61280, AT5G61450, AT5G62420, AT5G62460, AT5G63130, AT5G63370, AT5G63620, AT5G63930, AT5G63940, AT5G64640, AT5G64855,
AT5G64910, AT5G65180, AT5G65500, AT5G65580, AT5G65600, AT5G65609, AT5G65685, AT5G65900, AT5G66220, AT5G66370, AT5G66455, AT5G66607, AT5G66650, AT5G66658, AT5G66670, AT5G66770, AT5G66950, AT5G67050, AT5G67090, AT5G67410, ATARD2, ATBFRUCT1, ATCS, ATCSLC08, ATGA2OX1,
ATH13, ATH9, ATK3, ATL43, ATMDAR2, ATN, ATNTH1, ATPC2, ATSAC1B, ATXRCC1, AUR1, AUR2, AVA-P4, AZG1, BAP2, BAS, BAT1, BEN1, BETAG4, BFN1, BGAL3, BGLU10, BGLU15, BGLU45, BIN2,
BOA, BPC1, BRG3, BRH1, BRI1, BRL2, BRX-LIKE3, BSU1, BTI2, BTI3, BUD2, BXL1, bZIP2, bZIP42, bZIP6, BZS1, C/VIF2, CAB1, CAK4, CAT2, CAT6, CBP60G, CCD7, CCR2, CDA1,
CDC20.1, CDC20.2, CDEF1, CDF1, CDG1, CDKD1;1, CDKD1;3, CES, CGA1, CHX9, CID9, CIP8, CIPK23, CIPK4, CKI1, CKX1, CKX2, CKX5, CLC-B, CLV1, CLV3, CML38, CMPG1, CMPG2, CNGC9,
COAD, CPK16, CPK18, CRF1, CRK28, CRK3, CRK31, CRK32, CRK41, CRR42, CSLA14, CSLC12, CSLC6, CSLD5, CSN6A, CSP41A, CSY3, CTF18, CWINV5, CYC1BAT, CYCA1;1, CYCB1;3, CYCB1;4, CYCB2;1, CYCB2;2,
CYCB2;3, CYCB2;4, CYP705A24, CYP705A28, CYP710A1, CYP716A2, CYP71A13, CYP71A14, CYP71B20, CYP78A7, CYP78A8, CYP78A9, CYP79B2, CYP79B3, CYP81D4, CYP81K2, CYP86A4, CYP90D1, CYP94B2, CYP94D1, CYP96A15, CYP96A3, CYP98A3, CYT1, DABB1,
DAD1, DAZ3, DCP5-L, DEG15, DFL1, DGL1, DIN10, DIS2, DJ1C, DL1, DOF6, DPL1, DRP5A, DXPS1, EB1C, ECT10, EDA18, EDA32, EDA40, EDE1, EDF3, EDL2, EIF3B-2, EIF4B2, ELF4,
ELF4-L1, ELIP1, EMB1241, EMB1303, emb1473, EMB2369, EMB2753, EMB2758, EMB2786, EMB3129, EMB3135, ENO1, ENODL12, ENODL13, ENODL14, ENODL15, ENODL16, ENODL3, ENODL4, ENT7, ERCC1, ERD1, ERD2, ERF-1, ERF13,
ERF4, ERF5, ERF6, ERL1, ERL2, ET2, ETFBETA, EXO70D3, EXPA1, EXPA10, EXPA12, EXPA14, EXPA15, EXPB2, EXPB3, EXPB5, EXT3, FACE2, FBA4, FBA6, FBS1, FIB, FIE, FLA11, FLP1,
FLS3, FMO GS-OX4, FOP1, FPF1, FRO4, FRS8, ftsh7, FUT4, G3Pp1, G6PD5, GA20OX3, GA20OX5, GA2OX7, GAE6, GALS2, GAMMA-TIP, GAMT2, GATA16, GC4, GDU3, GEA6, GEX3, GGH3, GGT1, GGT2,
GH9B18, GH9B7, GL2, GLIP1, GLIP2, GLIP4, GLR2.4, GLR2.8, GLU1, GolS2, GPAT7, GRF8, GRP4, GRXS13, GSA1, GSH1, GSL1, GSL12, GSTL2, GSTU9, GTE2, GTE7, GTE8, GUT15, GXM3,
HA1, HA2, HA4, HAI1, HAM2, HAP2, HB-7, HB-8, HB5, HBT, HDG8, HIK, HIPL2, HIPP21, HIS1-3, HLS1, HMA4, HMG1, HOG1, HON5, HRS1, HSC70-1, HSL2, HSP81-2, HTA7,
HTR11, HVA22E, HVA22J, HY5, IAA18, ICK5, ICL, ICS2, IDL5, IGMT3, IKU2, ILR1, IMK2, IMPA-5, INT2, IPT7, iqd2, IQD26, IRX12, IRX14, KAPP, KCS15, KCS18, KCS5, KINESIN-12B,
KMS1, KUP6, KUP7, LAC10, LAC7, LACS3, LAX3, LBD23, LBD24, LBD37, LCD, LEJ2, LHCB4.1, LHCB5, LON2, LPR1, LrgB, LRL2, LSU1, LTI78, LYM3, MAD2, MAM1, MAN7, MAP1B,
MAP65-4, MAPKKK14, MAPR3, MBD7, MBP1, MBR2, MC4, MCCA, MDAR1, MDP40, MEE48, MEE9, MES10, MIPS1, MIR156g, MIR157b, MIR166b, MIR166c, MIR166d, MIR169k, MIR395a, MIR398c, MIR827, MIR863, MIR865,
MIR866, MLS, MMZ3, MPI7, MRH1, MRLK, MSL10, MSRB7, MSS3, MT1B, MUB6, MYB114, MYB17, MYB31, MYB3R-3, MYB49, MYB51, MYB6, MYB77, MYB98, MYBC1, NAC067, NAC075, NAC077, NAC099,
NAC102, NADK1, NAKR2, NAS4, NCED4, NDL3, NEF1, NET1B, NF-YB6, NGA4, NHL2, NHL25, NIT2, NP3, NPC2, NPSN13, NQR, NRT1.6, OASC, OPT1, OPT6, ORC2, ORC5, ORP4A, OTP43,
P1R1, PAL1, PAL2, PAP15, PAP8, PCS1, PDCB4, PDCB5, PDE320, PDE337, PDF1.4, PDK, PDV1, PFA-DSP1, PFI, PG2, PGAZAT, PGIP1, PGP10, PGSIP1, PHO2, Phox4, PHR1, PHS1, PHT4;1,
PHT4;6, PI-4KBETA2, PIN3, PIN6, PIP1;4, PIP2;8, PIP3, PIP5K2, PIT1, PKP-ALPHA, PLE, PLL1, PLP4, PLP6, PLPB, PLS, PMDH2, PME2, PME38, PME5, PMEPCRA, PMEPCRF, PMT1, PnsB5, POLGAMMA2,
PPC4, PPI2, PPK1, PRK3, PRP1, PRR5, PRS, PS1, PS2, PSAE-1, PSAE-2, PSBR, PSBY, PSK4, PTF1, PTR4, PTR5, PUM3, PXY, QWRF6, RAB1A, RABA6b, RABE1b, RAC3, RALFL22,
RAN-1, RAP2.4, RAPTOR1, RAV1, RAV2, RbcX1, RBOHD, RBP1, RCI3, RCK, RD19, RD28, RDR2, RGE1, RGL1, RGLG3, RGLG4, RHS6, RKD1, RL1, RL3, RL5, RLP29, RLP38, ROC1,
ROP9, ROPGAP3, ROPGEF1, ROPGEF14, ROPGEF2, ROPGEF3, ROPGEF6, ROT4, ROXY2, RP1, RPL24A, RPS5, RR19, RR5, RS2Z33, RSH3, RST1, RTFL8, RUP1, RUS1, RXW8, SADHU4-1, SAM1, SAP, SAP18,
SAT32, SAUR15, SAUR36, SAUR9, SBH2, SCAMP4, SCAR4, SCN1, SCRL11, SD1-29, SDD1, SDG2, SDG35, SDH2-1, SDH2-2, SDR3, SDR4, SERAT1;1, SESA4, SIP1, SIP3, SK12, sks8, SKU5, SLP2,
SOS5, SOT7, SPL, SPL1, SPL12, SPL15, SQP2, SR1, SRG1, SRS4, SRX, SSL3, STOP1, STP1, SULTR3;1, SUS1, SUVH1, SVL2, SWEET3, SYN4, SYP111, SYP112, TBL10, TCP15, TCP17,
TES, TET17, TGG1, TIC, TKI1, TKL, TLP1, TPPC, TPPF, TPX2, TRI, TRM11, TRM12, TRM21, TRM28, TRM5, TRP1, TT10, TTL1, TTL4, TUA3, TUA5, TUB7, TUB8, TWD1,
TYRDC, UBC17, UBC19, UBC20, UBC22, UBC5, UBC7, UBC9, UBP1B, UBQ10, UCN, UGE5, UGT84A3, UMAMIT31, UMAMIT40, UNE18, UNE7, UTR2, UTR3, UVI4-LIKE, VHA-A1, VOZ1, VPS2.2, WAKL3, WAKL6,
WAVH1, WAVH2, WIP2, WLIM1, WOX13, WRKY11, WRKY13, WRKY17, WRKY25, WRKY33, WRKY36, WRKY47, WRKY6, WRKY62, WRKY68, WRKY7, WSD1, XGD1, XRCC2, XRI1, XTH28, XTH6, XTH9, XW6, XYL1,
Y14, YUC1, YUC3, YUC7, ZAT, ZFN2, ZFP3
